Organism: Homo sapiens
Source: Orphanet rare diseases and associated genes

Associated genes (1):
- CASP8 (caspase 8): disease-causing germline mutation(s), PMID:21447005 PMID:16446975 PMID:20301287

Disease: Autoimmune lymphoproliferative syndrome-recurrent viral infections due to CASP8 deficiency
A rare genetic disorder characterized by lymphadenopathy and/or splenomegaly and recurrent infections due to herpes viruses.
Identifier: ORPHA:275517
Parent terms: is a Rare immune disease with inflammatory bowel disease; is a Immunodeficiency syndrome with autoimmunity
